Organism: Xenopus laevis
Source: Gene Ontology annotations
Aspect: molecular function
Evidence codes: IEA electronic annotation

Genes annotated directly (1):
- pudp.L: enables, IEA

GO term: pseudouridine 5'-phosphatase activity
Catalysis of the reaction: pseudouridine 5'-phosphate + H2O = pseudouridine + phosphate.
Identifier: GO:1990738
Parent terms: is a phosphatase activity
